# Vitamine D Deficite and Dentin Formation

Organism: Homo sapiens
Source: Enrichr library Elsevier Pathway Collection
Set type: genes taking part in a curated pathway
Resource: http://www.transgene.ru/disease-pathways/

Genes (31):
GNAQ, GRB2, MAPK1, MAP2K2, SPP1, SOS1, PRKCA, BRAF, RAF1, PTH, RAPGEF3, RUNX2, FGF23, FGFR2, CYP27B1, PRKCD, VDR, DMP1, PTH1R, NCOR2, TNFSF11, SRC, BGLAP, PTK2B, PHEX,
MAP2K1, ENPP1, ALPL, GNAS, DSPP, TNFRSF11B
